abnormal circulating vldl cholesterol level
Mus musculus (genes given as human orthologs), Harmonizome dataset MPO Gene-Phenotype Associations

any anomaly in the amount in the blood of the lipoprotein:cholesterol complex that transports triglycerides from the intestine and liver to muscle and adipose tissue (Mammalian Phenotype Ontology, MP_0005144)

Link: http://www.informatics.jax.org/searches/Phat.cgi?id=MP:0005144
Set type: phenotype
Association: gene-phenotype associations from phenotyping studies of knockout mice
Measurement: association by various assays depending on phenotype

Genes (38):
PON1, APOC3, SEC14L2, GHR, ALOX5, APOE, PPARD, SIRT3, SOAT2, LEP, PLTP, LPIN1, ADIPOR2, ANGPTL4, APOA1, MALRD1, LPL, ANGPTL3, MOGAT2, SCP2, PRKAR2B, PON2, BBS4, MTTP, CPE,
LCAT, APOA5, LDLR, MGAT4B, MIR122, CES1, APOB, NR0B2, GPIHBP1, LRP5, LEPR, TXNIP, TLR2
